transcription elongation factor complex
Canis lupus familiaris, Gene Ontology annotations

Any protein complex that interacts with RNA polymerase II to increase (positive transcription elongation factor) or reduce (negative transcription elongation factor) the rate of transcription elongation.

Identifier: GO:0008023
Parent terms: is a nuclear protein-containing complex; part of nucleoplasm
Child terms with annotated genes: cyclin/CDK positive transcription elongation factor complex (5); Cdc73/Paf1 complex (10); NELF complex (4); DSIF complex (2); super elongation complex (5); FACT complex (3); elongin complex (7)
Aspect: cellular component
Evidence codes: IBA biological aspect of ancestor; IEA electronic annotation

Genes annotated directly (2):
- ELL2 (elongation factor for RNA polymerase II 2): part of, IEA; IBA
- LOC102152097 (RNA polymerase II elongation factor ELL2-like): part of, IEA; IBA

Genes annotated directly: part of, IEA (11):
- CDK9 (cyclin dependent kinase 9)
- ELP4 (elongator acetyltransferase complex subunit 4)
- ELL (elongation factor for RNA polymerase II)
- ICE2 (interactor of little elongation complex ELL subunit 2)
- NUFIP1 (nuclear FMR1 interacting protein 1)
- MLLT1 (MLLT1 super elongation complex subunit)
- MLLT3 (MLLT3 super elongation complex subunit)
- EAF1 (ELL associated factor 1)
- AFF1 (ALF transcription elongation factor 1)
- ELL3 (elongation factor for RNA polymerase II 3)
- AFF4 (ALF transcription elongation factor 4)

Genes annotated directly: part of, IBA; IEA (5):
ELOF1, ICE1, SUPT6H, A0A8I3MZ12, EAF2

Further genes annotated to more specific terms (31):
A0A8I3MQ35 A0A8I3N2M5 A0A8I3PAZ5 A0A8I3PI41 A0A8I3RQG3 A0A8I3S4N0 AFF3 CCNK CCNT1 CDC73 CDK12 CDK13 CTR9 ELOB ELOC EPOP LEO1 NELFA NELFB NELFCD NELFE PAF1 PEX2 RPL11 RTF1
SKIC8 SSRP1 SUPT16H SUPT4H1 SUPT5H TONSL
